microRNA set: Olfactores
Species: Homo sapiens
Database: miEAA, MirGeneDB node family precursor

microRNAs (12):
- hsa-mir-16-1
- hsa-mir-126
- hsa-mir-196a-1
- hsa-mir-503
- hsa-mir-195
- hsa-mir-16-2
- hsa-mir-15b
- hsa-mir-497
- hsa-mir-15a
- hsa-mir-424
- hsa-mir-196b
- hsa-mir-196a-2
